# negative regulation of insulin secretion involved in cellular response to glucose stimulus (GO:0061179)

Organism: Mus musculus
Source: miEAA, GO Annotations indirect mature

microRNAs (37):
mmu-miR-133a-3p, mmu-miR-665-3p, mmu-miR-541-5p, mmu-miR-759, mmu-miR-17-5p, mmu-miR-703, mmu-miR-1195, mmu-miR-324-3p, mmu-miR-10a-5p, mmu-miR-298-5p, mmu-miR-5106, mmu-miR-466g, mmu-miR-590-3p, mmu-miR-876-5p, mmu-miR-149-5p, mmu-miR-7b-5p, mmu-miR-3089-5p, mmu-miR-1a-3p, mmu-miR-363-5p, mmu-miR-136-5p, mmu-miR-301b-3p, mmu-miR-26a-5p, mmu-miR-425-5p, mmu-miR-362-5p, mmu-miR-10b-5p,
mmu-let-7b-5p, mmu-miR-804, mmu-miR-210-3p, mmu-miR-9-5p, mmu-miR-1954, mmu-miR-24-3p, mmu-miR-19b-3p, mmu-miR-1199-5p, mmu-miR-706, mmu-miR-30d-5p, mmu-miR-709, mmu-miR-30e-5p
